Gene list: STAG3L5P-PVRIG2P-PILRB
Species: Homo sapiens
Database: Enrichr library lncHUB lncRNA Co-Expression
Set type: genes whose expression correlates most with the named gene across public RNA-seq samples
Resource: https://amp.pharm.mssm.edu/lnchub/

Genes (100):
AGAP4 AGAP5 AGAP6 ANKS3 ANKZF1 APBB3 ARGLU1 C2orf92 CCDC57 CCNL2 CDK10 CDK3 CDK5RAP3 CENATAC CENPT CEP95 CHKB CHKB-CPT1B CLASRP CLK1 CLK2 CPT1B CSAD D2HGDH DMTF1
DPH7 DRICH1 EME2 FAM156A FAM156B FAM193B FAM229A GIGYF1 GNRH1 GOLGA6L4 INO80E KAT2A L3MBTL1 LENG8 LUC7L LUC7L3 LY6G5B MAN2C1 MATCAP1 MSH5-SAPCD1 MZF1 NEIL1 NPIPA1 NPIPA2 NPIPA3
NPIPA5 NPIPA7 NPIPA8 NPIPA9 NPIPB11 NPIPB12 NPIPB13 NPIPB2 NPIPB3 NPIPB4 NPIPB7 PGGHG PILRB PJVK PLA2G6 PRKRIP1 RBM5 RBM6 RGL4 RHOT2 RSRP1 SAPCD1 SFI1 SFSWAP SH2B1
SNRNP70 SPG7 SPPL2B STK36 TAF1C TAFAZZIN TBC1D3 TBC1D3E TEPSIN TIA1 TRIM52 TRIM73 TTLL3 TUBGCP6 WDR27 WDR73 WDR90 YJU2B ZNF276 ZNF337 ZNF692 ZNF783 ZNF789 ZNF83 ZNF862
